Gene list: MAPK3
Species: Homo sapiens
Database: Harmonizome dataset Pathway Commons Protein-Protein Interactions
Description: mitogen-activated protein kinase 3. The protein encoded by this gene is a member of the MAP kinase family. MAP kinases, also known as extracellular signal-regulated kinases (ERKs), act in a signaling cascade that regulates various cellular processes such as proliferation, differentiation, and cell cycle progression in response to a variety of extracellular signals. This kinase is activated by upstream kinases, resulting in its translocation to the nucleus where it phosphorylates nuclear targets. Alternatively spliced transcript variants encoding different protein isoforms have been described. [provided by RefSeq, Jul 2008] (NCBI Entrez Gene Database, 5595)
Link: http://www.ncbi.nlm.nih.gov/gene/5595
Set type: interacting protein
Association: protein-protein associations from low-throughput or high-throughput protein-protein interaction data
Measurement: association by data aggregation

Genes (1459):
AAK1 AASDHPPT ABI1 ABI2 ABL1 ABL2 ABR ACACA ACAP2 ACOT11 ACOX3 ACSF2 ACSL4 ACSS2 ACTA2 ACTB ACTG1 ACTN1 ACTN4 ACVR1 ACVR1B ACVR2B ADAM10 ADAM15 ADAM17
ADAM28 ADCK1 ADK ADRM1 AFF4 AGK AGR2 AGTR1 AHNAK AHRR AIDA AIMP1 AKR1C1 AKT1S1 ALDOA ALPK3 ALYREF AMOT ANAPC5 ANAPC7 ANKFY1 ANKRD11 ANP32A ANP32B ANPEP
ANXA1 ANXA11 ANXA2 ANXA3 ANXA4 ANXA5 ANXA6 ANXA7 ANXA9 AP1B1 AP1G1 AP1M2 AP1S1 AP2A1 AP2A2 AP2B1 AP2M1 AP3B1 AP3D1 AP3M1 AP3S1 APEX1 APPL2 AR ARAF
ARAP1 ARAP3 ARCN1 ARF1 ARF4 ARF6 ARFGEF1 ARFGEF2 ARFRP1 ARHGAP1 ARHGAP17 ARHGAP18 ARHGAP35 ARHGAP8 ARHGDIB ARHGEF1 ARHGEF10L ARHGEF2 ARHGEF26 ARL1 ARL15 ARL2 ARL5A ARL6IP1 ARL8A
ARL8B ARRB1 ARRB2 ASAH1 ASB2 ASPSCR1 ATAD3B ATF1 ATF2 ATF3 ATF4 ATF6 ATF6B ATF7 ATG13 ATG3 ATG5 ATG7 ATM ATP1A1 ATP5F1A ATP5F1B ATP5F1C ATP6V0C ATP6V0D1
ATP6V1A ATP6V1B2 ATP6V1C1 ATP6V1C2 ATP6V1D ATP6V1E1 ATP6V1G1 ATP6V1H ATR AURKA AURKB AVPR2 AXIN1 AZI2 BABAM2 BAD BAG6 BAIAP2 BAZ1A BAZ1B BCAP29 BCAP31 BCCIP BCL2 BCL2L1
BCL2L11 BCL3 BCL6 BCR BET1 BIN1 BLK BLOC1S1 BLOC1S2 BLOC1S4 BLOC1S5 BLOC1S6 BLVRA BLZF1 BMP2K BMPR1A BNIP1 BPNT1 BRAF BRCA1 BRD3 BRD4 BRK1 BSG BTBD10
BTK BZW1 BZW2 C11ORF48 C11orf58 C1QBP C2CD5 CAB39 CACYBP CAD CADPS2 CALD1 CALM1 CALR CAMK2A CAMK2B CAMK2D CAMK2G CAMKK2 CAND1 CANX CAPG CAPN2 CAPZA1 CAPZA2
CAPZB CASK CASP10 CASP3 CASP8 CASP9 CAV1 CBS CCDC22 CCDC50 CCDC6 CCL11 CCND1 CCNH CD24 CD247 CD3D CD3E CD3G CD4 CD46 CD9 CDC23 CDC25C CDC37
CDC42 CDC42BPB CDC42BPG CDC42SE2 CDC5L CDCA5 CDH1 CDIPT CDK1 CDK11A CDK12 CDK13 CDK2 CDK3 CDK4 CDK5 CDK7 CDK9 CDKN1B CEBPA CEBPB CENPV CEP350 CES2 CFL1
CHD3 CHD4 CHEK1 CHMP1A CHMP1B CHMP2A CHMP5 CHMP6 CHP1 CHRNA7 CIB1 CIC CIITA CISD2 CKAP4 CKAP5 CLASP2 CLCN7 CLK1 CLN5 CLNS1A CLPB CLTA CLTC CLTCL1
CNGA1 CNGA3 CNGB1 CNGB3 CNN2 CNPY3 COASY COG1 COG3 COG4 COG5 COG6 COMMD3 COMMD5 COPA COPB1 COPB2 COPE COPG1 COPG2 COPS2 COPS3 COPS4 COPS5 COPS6
COPS7A COPS7B COPS8 COPZ1 COQ8A CPLX1 CPNE1 CPNE3 CPXM1 CREB1 CREM CRK CRP CSE1L CSF2 CSK CSNK1A1 CSNK1A1L CSNK1D CSNK1E CSNK1G1 CSNK1G2 CSNK1G3 CSNK2A1 CSNK2A2
CSNK2B CTNNB1 CTNND1 CTSA CTTN CUEDC2 CUL2 CUL3 CUL4A CUX1 CXCL10 CXCL11 CXCL13 CXCL9 CXCR3 CYFIP1 CYFIP2 DAPK1 DBN1 DCC DCK DCP1A DCTN2 DCTN3 DCTPP1
DDR1 DGKK DGKQ DHPS DIAPH1 DIDO1 DNAAF5 DNM1L DNM2 DNMBP DOCK1 DOCK5 DOCK6 DOK1 DOK2 DOP1B DRG1 DST DSTN DTNBP1 DTYMK DUSP1 DUSP10 DUSP2 DUSP3
DUSP4 DUSP5 DUSP6 DUSP7 DUSP9 DYNC1H1 DYNC1I2 DYNC1LI1 DYNC1LI2 DYNLL1 DYNLRB1 DYRK1A ECPAS ECSIT EFHD2 EGF EGFR EHD1 EHD4 EHF EIF2AK1 EIF2AK4 EIF2B1 EIF2B2 EIF2B3
EIF2B4 EIF2B5 EIF2D EIF3J EIF4EBP1 ELF1 ELF2 ELF3 ELF4 ELF5 ELK1 ELK3 ELK4 ELMO1 ELMO3 ENG ENO1 EPB41L2 EPB41L5 EPHA2 EPHA5 EPHA7 EPHB1 EPHB2 EPHB3
EPHB4 EPOR EPS8 EPS8L2 EPS8L3 ERBB2 ERBB3 ERBB4 ERBIN ERF ERG ERGIC1 ERGIC2 ERGIC3 ERLIN1 ERLIN2 ESR1 ESYT1 ETS1 ETS2 ETV1 ETV3 ETV6 EWSR1 EXOC1
EXOC2 EXOC3 EXOC4 EXOC5 EXOC6 EXOC7 EXOC8 EXPH5 EZR F11R F2R FANCD2 FANCI FASN FCGR2B FCSK FER FERMT1 FES FEV FGD3 FGD4 FGF1 FGF10 FGF16
FGF17 FGF18 FGF19 FGF2 FGF20 FGF22 FGF23 FGF3 FGF4 FGF5 FGF6 FGF7 FGF8 FGF9 FGFR1 FGFR2 FGFR3 FGFR4 FGR FIG4 FKBP2 FLI1 FLII FLNA FLNB
FLNC FLOT1 FNBP1L FNTA FNTB FOS FOXO3 FOXP2 FPR1 FRMPD3 FRS2 FRYL FUBP1 FYN FZD2 G3BP1 G6PD GAA GAB1 GAB2 GABPA GADD45GIP1 GAK GALC GAPDH
GAPVD1 GATA1 GATA4 GATA6 GBA1 GBF1 GDI1 GDI2 GFPT1 GH1 GH2 GHR GIGYF2 GJA1 GLDC GLMN GLRX3 GLYR1 GM2A GMFB GNA11 GNAI1 GNAI2 GNAI3 GNAO1
GNAQ GNAS GNAZ GNB1 GNE GOLGA7 GOLIM4 GOLPH3 GOLPH3L GOLT1B GOPC GORASP2 GOSR1 GOSR2 GPA33 GPN1 GPRC5A GRAMD1A GRB2 GRIPAP1 GRK2 GRTP1 GSK3A GSK3B GTF2I
GTPBP1 H2AC4 H4C6 HADH HAUS1 HAUS3 HAX1 HBS1L HCFC1 HCK HDAC4 HDAC6 HGF HGS HIF1A HIP1 HIP1R HIPK1 HLA-B HLA-C HLA-DRA HLA-DRB1 HMGB1 HMMR HNF4A
HNRNPA2B1 HNRNPK HNRNPU HOOK1 HOOK2 HRAS HRNR HSF1 HSF4 HSP90AB1 HSPA1B HSPB8 HTRA2 HTT HUWE1 ID2 IER3 IFNG IFNGR1 IFNGR2 IFRD1 IGF1 IGF1R IL17RD IL2
IL6 IL6R IL6ST ILF3 ILK ILKAP INPPL1 INSR IPCEF1 IPO4 IPO5 IPO9 IQGAP1 IQGAP2 IQGAP3 IRF9 IRS1 IRS2 IRX2 IST1 ITGAV ITGB3 ITGB4 ITPK1 JAK1
JAK2 JUN JUNB JUND KARS1 KHDRBS1 KIF11 KIF1A KIF20B KIF2A KIF4A KIF5B KIFC1 KIT KL KLB KLC1 KLC2 KLC4 KNTC1 KPNB1 KRT8 KSR1 KSR2 L3MBTL3
LAMP1 LAMP2 LAMTOR3 LANCL1 LAP3 LASP1 LAT LCK LDHA LDHB LEMD3 LGALS4 LGMN LGR5 LIFR LIMK1 LIMK2 LIN7C LIPE LMO7 LRBA LRCH4 LRP10 LRPAP1 LSG1
LSM14A LTN1 LYL1 LYN MAD2L1 MAGEA11 MAGED1 MAP1S MAP2K1 MAP2K2 MAP2K3 MAP2K4 MAP3K1 MAP3K11 MAP3K14 MAP3K2 MAP3K3 MAP3K4 MAP4K2 MAP4K5 MAP7 MAPK1 MAPK10 MAPK12 MAPK13
MAPK14 MAPK15 MAPK6 MAPK7 MAPK8 MAPK8IP3 MAPK9 MAPKAPK2 MAPKAPK3 MAPRE1 MAPT MARK1 MARK2 MARK3 MARK4 MATK MAZ MBP MCL1 MCM2 MCTS1 MDM2 MED1 MELK MET
METAP2 MINPP1 MITF MKNK1 MKNK2 MLLT1 MNAT1 MOB1B MON2 MOSPD2 MROH1 MRTFA MSN MTA2 MTOR MVB12A MVP MX1 MYB MYC MYCBP MYH11 MYH14 MYH9 MYL12B
MYL6 MYL6B MYLK MYO1B MYO1C MYO1E MYO1F MYO6 MYO7B MYOF MYOG NAAA NAB2 NADSYN1 NAGLU NAP1L1 NAPA NAPG NAV1 NCAPG NCF1 NCK2 NCKAP1 NCKIPSD NCOA1
NCOA2 NCOR2 NCSTN NEDD1 NEDD4 NEK11 NEK6 NEK9 NEU1 NF1 NF2 NFATC1 NFATC4 NFKB1 NFKBIA NGF NGFR NIBAN2 NKIRAS2 NLK NOS2 NOXA1 NPM1 NQO2 NR3C1
NRAS NRBP1 NRG1 NRIP1 NSF NSMCE3 NTMT1 NTPCR NTRK1 NTRK3 NUDC NUP153 NUP214 NUP50 NUP58 OBSL1 OLA1 ORAI1 OSBP OSBPL10 OSBPL11 OSBPL3 OSBPL8 OXSR1 PACSIN2
PAICS PAK2 PAK4 PCBP1 PCNA PCTP PCYOX1 PDCD10 PDCD4 PDCD6 PDCD6IP PDE4A PDE4D PDE6G PDHA1 PDIA3 PDPK1 PDS5A PDS5B PDXK PDZD8 PEA15 PEBP4 PF4 PFKFB1
PFKFB2 PFKL PFKM PFKP PGAM5 PGR PHB1 PHB2 PHF3 PHGDH PHKG2 PHLDA2 PHLDA3 PICK1 PIK3C2A PIK3C2B PIK3R1 PIK3R4 PIN1 PIP4K2C PIP5K1C PITPNA PITPNB PITPNM1 PKM
PKMYT1 PKN1 PKN2 PKN3 PLA2G1B PLA2G4A PLA2G4B PLA2G4C PLA2G4D PLAA PLAT PLCB1 PLCB3 PLCD3 PLD2 PLEC PLEK2 PLEKHA1 PLEKHA2 PLEKHA5 PLEKHA7 PLEKHF2 PLEKHG3 PLEKHH1 PLIN3
PLK1 PLK4 PLS1 PMF1 PML POU5F1 PPARA PPIA PPIB PPL PPM1A PPM1B PPP1CA PPP1CB PPP1R7 PPP1R9B PPP2CA PPP2CB PPP2R1A PPP2R1B PPP2R2A PPP2R2D PPP2R5D PPP4R3A PPP5C
PPT1 PRAF2 PRDX1 PRDX3 PRKAA1 PRKAA2 PRKAB1 PRKAB2 PRKAG1 PRKAG2 PRKAR2A PRKCA PRKCB PRKCD PRKCE PRKCG PRKCQ PRKCZ PRKD2 PRKDC PRPS2 PSAP PSEN1 PTER PTGS2
PTK2 PTK2B PTP4A1 PTP4A3 PTPN1 PTPN11 PTPN18 PTPN5 PTPN6 PTPN7 PTPN9 PTPRB PTPRC PTPRE PTPRG PTPRJ PTPRK PTPRO PTPRR PXN PYCR3 PYGB RAB10 RAB11A RAB11B
RAB13 RAB14 RAB15 RAB17 RAB18 RAB19 RAB1A RAB1B RAB20 RAB21 RAB23 RAB25 RAB2A RAB33B RAB35 RAB3GAP1 RAB3GAP2 RAB43 RAB4A RAB5A RAB5B RAB5C RAB6A RAB7A RAB8A
RAB9A RABAC1 RABEP1 RABL2A RABL3 RABL6 RAC1 RAC2 RACGAP1 RACK1 RAF1 RALA RALB RALGDS RAN RANBP1 RANBP17 RANGAP1 RAP1A RAP1B RAP1GDS1 RAP2B RAPGEF4 RARA RARB
RARG RASL11A RB1 RB1CC1 RBX1 RCAN1 RCC2 RDX RELA REPS1 RET RHEB RHOA RHOF RHOG RHOT1 RHOT2 RIC8A RIF1 RIGI RIMS1 RIN1 RINT1 RIPK2 RMND1
RNF114 ROCK1 ROCK2 RPS3 RPS6KA1 RPS6KA2 RPS6KA3 RPS6KA4 RPS6KA5 RPS6KA6 RPS6KB1 RPS6KB2 RPS6KC1 RPTOR RRAS RRAS2 RRN3 RSF1 RSU1 RTN3 RUFY1 RUNX1 RUNX2 RXRA RXRB
RXRG RYK S1PR1 S1PR2 S1PR3 S1PR4 SACK1A SACM1L SAR1A SART3 SCAMP1 SCAMP2 SCAMP3 SCAMP4 SCAND1 SCARB2 SCFD1 SCFD2 SCP2 SCRIB SCYL1 SDC1 SDC2 SDC3 SDC4
SDF4 SEC16A SEC22B SEC23A SEC31A SEC61A1 SEC61B SEC61G SEL1L SELENBP1 SEPTIN10 SEPTIN11 SEPTIN14 SEPTIN2 SEPTIN7 SEPTIN8 SEPTIN9 SERBP1 SERPINB1 SERPINB6 SET SETD3 SFN SFT2D2 SFT2D3
SGK1 SGK3 SGTA SH2B1 SH2D3A SH3BP1 SH3BP2 SH3GL2 SH3GLB1 SH3GLB2 SHB SHC1 SHC2 SHC3 SHD SIGMAR1 SIK2 SIK3 SKP1 SLC24A1 SLC24A2 SLC25A33 SLC30A9 SLC6A4 SLK
SMAD1 SMAD2 SMAD3 SMAD4 SMC1A SMC2 SMC3 SMC4 SMG1 SMPD1 SMPD2 SMPD3 SNAP23 SNAP29 SNAPIN SNCA SNCG SNF8 SNPH SNTB2 SNW1 SNX1 SNX12 SNX13 SNX14
SNX15 SNX17 SNX2 SNX27 SNX3 SNX4 SNX5 SNX6 SNX7 SNX8 SNX9 SORBS3 SOS1 SP1 SP3 SPC25 SPDEF SPECC1L SPEG SPHK1 SPHK2 SPI1 SPIB SPIC SPRY2
SPTAN1 SPTBN1 SQSTM1 SRC SREBF1 SREBF2 SRP14 SRP68 SRP72 SRRM2 SSB SSBP3 ST13P4 STAB2 STAG1 STAM STAMBPL1 STARD10 STARD5 STARD7 STAT1 STAT2 STAT3 STAT4 STAT5A
STAT5B STAT6 STEAP3 STIP1 STK16 STK38 STK39 STMN1 STMN2 STOML2 STRN3 STX12 STX16 STX17 STX18 STX3 STX4 STX5 STX7 STXBP2 STXBP3 SULT4A1 SUPT16H SWAP70 SYK
SYN1 SYNE2 SYNJ2BP TAGLN2 TAL1 TAL2 TALDO1 TANK TAOK1 TAOK3 TAP1 TAP2 TBC1D1 TBC1D10B TBC1D15 TBC1D17 TBC1D4 TBC1D9B TBK1 TBKBP1 TCF3 TEC TEK TELO2 TESK2
TFRC TGFB1 TGFBR1 TGFBRAP1 TGIF1 TH THRB TJP1 TJP2 TKFC TLN1 TLN2 TM9SF1 TMED1 TMED10 TMEM94 TMPO TMX1 TNFAIP8 TNFRSF14 TNFSF10 TNFSF11 TNIK TNK1 TNK2
TNPO1 TOB1 TOM1 TOP2A TOP2B TP53 TP53BP1 TP53BP2 TP53I3 TPM3 TPT1 TPX2 TRAPPC3 TRAPPC4 TRAPPC5 TRIM24 TRIM28 TRIM54 TRPC3 TRPC6 TRPV6 TRRAP TSC1 TSC2 TSG101
TTC19 TTC39B TTI1 TTK TTN TTYH3 TUBA1B TUBGCP2 TWIST1 TXLNA TXLNG TYK2 UBA1 UBC UBE2O UBQLN1 UBQLN2 UBR5 UBTF UBXN1 UCHL3 UHRF1 ULK2 ULK3 UNC45A
UNC93B1 URGCP USE1 USH1C USO1 USP18 USP41P USP8 USP9X VAC14 VAMP3 VAMP7 VAMP8 VAPA VAPB VASP VAV2 VCP VDAC1 VDR VIPAS39 VPS11 VPS16 VPS18 VPS25
VPS26A VPS28 VPS29 VPS33A VPS33B VPS35 VPS36 VPS37B VPS39 VPS45 VPS4A VPS4B VPS51 VPS52 VRK1 VSNL1 VTA1 VTI1A WASF1 WASF2 WASF3 WASH2P WASHC2A WASHC4 WASHC5
WASL WDFY1 WDFY3 WDR11 WDR26 WDR6 WDR83 WEE1 WLS WNK1 WNT5A WWC1 XPO1 XPO4 XPO5 XPO7 XPOT YES1 YIF1A YKT6 YWHAB YWHAE YWHAG YWHAH YWHAQ
YWHAZ ZAP70 ZFPL1 ZFYVE1 ZNF219 ZNF7 ZW10 ZWILCH ZWINT
